# familial isolated hypoparathyroidism 1

Organism: Homo sapiens
Source: Rat Genome Database disease ontology annotations
Evidence codes: IAGP association of genotype and phenotype

A familial isolated hypoparathyroidism that has material basis in heterozygous, homozygous, or compound heterozygous mutation in the parathyroid hormone PTH gene on chromosome 11p15.

Genes annotated directly (2):
- GCM2 (GCM transcription factor 2): IAGP from ClinVar; IAGP from ClinVar PMID:15728199; IAGP from ClinVar PMID:21642377; 2 more
- PTH (parathyroid hormone): IAGP from ClinVar; IAGP from OMIM; IAGP from ClinVar PMID:10932180; 1 more

Identifier: DOID:0061150
Synonyms: Familial Isolated Hypoparathyroidism 1; FIH1; PTH-RELATED DISORDERS
Parent terms: is a autosomal dominant disease; is a autosomal recessive disease; is a familial isolated hypoparathyroidism
